XRCC5 (X-ray repair cross complementing 5) (part 5 of 8)
Homo sapiens, GTRD 20.06

Method: at least one ChIP-seq meta-cluster of the factor in the promoter, -1000 to +100 bp from the transcription start site

Bound genes, continued:
GLRX2, GLRX3, GLRX5, GLRX5P3, GLS, GLS2, GLT8D1, GLT8D2, GLTC1, GLTP, GLTPD2, GLUD1, GLUD1P2, GLUD1P3, GLUD2, GLUL, GLULP1, GLYAT, GLYATL1, GLYATL1-AS1, GLYATL1P2, GLYATL2, GLYCTK, GLYR1, GM2A,
GMCL1, GMCL2, GMDS, GMDS-DT, GMEB1, GMEB2, GMFB, GMFG, GMIP, GMNC, GMNN, GMPPA, GMPPB, GMPR, GMPR2, GMPS, GNA11, GNA12, GNA13, GNA14-AS1, GNA15-DT, GNAI2, GNAI3, GNAL, GNAO1,
GNAO1-DT, GNAQ, GNAS, GNAT1, GNAT2, GNAZ, GNB1, GNB1-DT, GNB1L, GNB2, GNB4, GNB5, GNE, GNG10, GNG12-AS1, GNG3, GNG4, GNG5, GNG7, GNL1, GNL2, GNL3, GNL3L, GNMT, GNPAT,
GNPDA1, GNPDA2, GNPNAT1, GNPTAB, GNPTG, GNRHR2, GNS, GOLGA1, GOLGA2, GOLGA3, GOLGA4, GOLGA4-AS1, GOLGA5, GOLGA6A, GOLGA6L7, GOLGA7, GOLGA8A, GOLGA8B, GOLGB1, GOLIM4, GOLM2, GOLPH3, GOLPH3L, GOLT1A, GOLT1B,
GON4L, GON7, GOPC, GORAB, GORAB-AS1, GORASP1, GORASP2, GOSR1, GOSR2, GOT1, GOT1-DT, GOT2, GP1BB, GP2, GP6, GPAA1, GPAM, GPANK1, GPAT3, GPAT4, GPATCH11, GPATCH2, GPATCH2L, GPATCH3, GPATCH4,
GPATCH8, GPBP1, GPBP1L1, GPC1, GPC1-AS1, GPC2, GPC3, GPC6, GPCPD1, GPD1, GPD1L, GPER1, GPHA2, GPHB5, GPHN, GPHRA, GPHRB, GPI, GPKOW, GPLD1, GPN1, GPN2, GPN3, GPNMB, GPR107,
GPR108, GPR137, GPR137C, GPR143, GPR146, GPR149, GPR153, GPR155, GPR156, GPR157, GPR158, GPR160, GPR161, GPR162, GPR17, GPR176, GPR176-DT, GPR180, GPR19, GPR199P, GPR20, GPR3, GPR35, GPR37, GPR37L1,
GPR39, GPR6, GPR75, GPR75-ASB3, GPR85, GPRASP3, GPRC5A, GPRC5B, GPRC5C, GPRC5D-AS1, GPRIN1, GPRIN2, GPS1, GPS2, GPSM1, GPSM3, GPT, GPT2, GPX2, GPX3, GPX4, GPX5, GRAMD1A, GRAMD1B, GRAMD1C,
GRAMD2A, GRAMD2B, GRAMD4, GRAP2, GRASLND, GRB10, GRB14, GRB2, GRB7, GREB1, GREB1L, GREB1L-DT, GREM1-AS1, GRHL1, GRHL3, GRHPR, GRIA2, GRIA4, GRID1, GRID1-AS2, GRID2IP, GRIFIN, GRIK1, GRIK1-AS3, GRIK4,
GRIN1, GRIN2A, GRIN2C, GRIN3B, GRINA, GRIP2, GRIPAP1, GRK2, GRK3, GRK3-AS1, GRK4, GRK5, GRK6, GRM1, GRM2, GRM3, GRM4, GRM7, GRM8, GRM8-AS1, GRN, GRPEL1, GRPEL2, GRPR, GRSF1,
GRWD1, GS1-24F4.2, GSAP, GSC2, GSDMB, GSDMC, GSDMD, GSE1, GSEC, GSK3A, GSK3B, GSK3B-DT, GSKIP, GSN, GSN-AS1, GSPT1, GSR, GSS, GSTA1, GSTA4, GSTA9P, GSTCD, GSTK1, GSTM2, GSTM3,
GSTO1, GSTO2, GSTO3P, GSTP1, GSTT4, GSTZ1, GSX1, GTF2A1, GTF2A1-AS1, GTF2A2, GTF2B, GTF2E1, GTF2E2, GTF2F1, GTF2F2, GTF2H1, GTF2H2C, GTF2H3, GTF2H4, GTF2H5, GTF2I, GTF2IP12, GTF2IP4, GTF2IRD1, GTF2IRD1P1,
GTF3A, GTF3C1, GTF3C2, GTF3C2-AS2, GTF3C3, GTF3C4, GTF3C5, GTF3C6, GTPBP1, GTPBP2, GTPBP3, GTPBP4, GTPBP6, GTPBP8, GTSE1, GTSE1-DT, GTSF1, GUCA1B, GUCA2A, GUCD1, GUCY1A2, GUCY2D, GUK1, GULP1, GUSB,
GUSBP1, GUSBP11, GUSBP2, GUSBP5, GVQW3, GXYLT1, GXYLT2, GYG1, GYG1P1, GYPA, GYPC, GYS1, GZF1, GZMM, H1-0, H1-10, H1-3, H1-4, H1-5, H1-8, H1-9P, H2AC1, H2AC10P, H2AC11, H2AC12,
H2AC13, H2AC15, H2AC16, H2AC17, H2AC20, H2AC21, H2AC25, H2AC4, H2AC6, H2AC7, H2AC8, H2AJ, H2AZ1, H2AZ2, H2AZ2-DT, H2BC1, H2BC10, H2BC11, H2BC12, H2BC13, H2BC14, H2BC15, H2BC16P, H2BC17, H2BC18,
H2BC20P, H2BC21, H2BC26, H2BC3, H2BC4, H2BC5, H2BC6, H2BC7, H2BC8, H3-3A, H3-3B, H3C12, H3C5P, H3C6, H3C9P, H3P1, H3P15, H3P20, H3P3, H3P31, H3P32, H3P41, H3P42, H3P9, H4C1,
H4C11, H4C16, H4C2, H4C4, H4C5, H4C7, H4C8, H6PD, HAAO, HABP4, HACD1, HACD2, HACD3, HACE1, HACL1, HACL2, HADH, HADHA, HADHB, HAGH, HAGHL, HAL, HAMP, HAND1, HAND2-AS1,
HAPLN1, HAPLN2, HAPLN3, HAPSTR1, HAPSTR2, HARBI1, HARS1, HARS2, HAS2, HAS3, HASPIN, HAT1, HAUS1, HAUS2, HAUS3, HAUS4, HAUS5, HAUS5-DT, HAUS6, HAUS7, HAUS8, HAVCR1, HAVCR2, HAX1, HBD,
HBE1, HBEGF, HBG2, HBM, HBP1, HBQ1, HBS1L, HBZ, HCAR1, HCAR2, HCCS, HCCS-DT, HCFC1, HCFC1-AS1, HCFC1R1, HCFC2, HCG15, HCG18, HCG20, HCG25, HCG27, HCG9, HCLS1, HCN1, HCN2,
HCN3, HCP5, HCRTR1, HDAC1, HDAC10, HDAC11, HDAC11-AS1, HDAC2, HDAC3, HDAC4, HDAC4-AS1, HDAC5, HDAC6, HDAC7, HDAC8, HDAC9, HDDC2, HDDC3, HDGF, HDGFL2, HDHD3, HDHD5, HDHD5-AS1, HDIP1, HDLBP,
HEATR1, HEATR3, HEATR4, HEATR5A, HEATR5A-DT, HEATR5B, HEATR6, HEBP1, HEBP2, HECA, HECTD1, HECTD2, HECTD3, HECTD4, HECW1, HECW2, HECW2-AS1, HEG1, HEIH, HELB, HELLS, HELQ, HELZ, HELZ2, HEMGN,
HEMK1, HEPACAM2, HEPH, HERC1, HERC2P2, HERC3, HERC4, HERC5, HERC6, HERPUD1, HERPUD2, HERPUD2-AS1, HES1, HES2, HES4, HES5, HES6, HES7, HEXA, HEXA-AS1, HEXB, HEXD, HEXIM1, HEXIM2, HEXIM2-AS2,
HEY1, HEY2, HEY2-AS1, HEYL, HFE, HFM1, HGFAC, HGH1, HGS, HGSNAT, HHAT, HHATL, HHEX, HHIPL2, HIBADH, HIBCH, HIC1, HIC2, HID1, HIF1A, HIF1A-AS3, HIF1AN, HIF3A, HIGD1A, HIGD2A,
HIGD2B, HIKESHI, HIKESHIP2, HILPDA, HILPDA-AS1, HINFP, HINT1, HINT2, HINT3, HIP1, HIP1R, HIPK1, HIPK1-AS1, HIPK2, HIPK3, HIRA, HIRIP3, HISLA, HIST1H3B, HIST1H3C, HIST2H2AA4, HIVEP1, HIVEP2, HIVEP3, HJURP,
HJV, HK1, HK2, HK2-DT, HLA-A, HLA-C, HLA-DMA, HLA-DMB, HLA-DOA, HLA-DOB, HLA-DPA1, HLA-DQB1, HLA-DRB5, HLA-E, HLA-F, HLA-F-AS1, HLA-K, HLCS, HLCS-AS1, HLF, HLTF, HLTF-AS1, HLX, HLX-AS1, HM13,
HM13-AS1, HM13-IT1, HMBOX1, HMBS, HMCES, HMCN1, HMG20A, HMG20B, HMGA1, HMGA2, HMGB1, HMGB2, HMGB3, HMGB3P22, HMGCL, HMGCR, HMGCS1, HMGCS2, HMGN1, HMGN1P10, HMGN1P6, HMGN2, HMGN3, HMGN3-AS1, HMGN5,
HMGXB3, HMGXB4, HMMR, HMOX1, HMOX2, HMSD, HMX3, HNF1A, HNF1A-AS1, HNF1B, HNF4A, HNF4A-AS1, HNF4G, HNMT, HNRNPA0, HNRNPA1, HNRNPA2B1, HNRNPA3, HNRNPAB, HNRNPC, HNRNPD, HNRNPDL, HNRNPF, HNRNPH1, HNRNPH2,
HNRNPH3, HNRNPK, HNRNPL, HNRNPLL, HNRNPM, HNRNPR, HNRNPU, HNRNPUL1, HNRNPUL2, HNRNPUL2-BSCL2, HOGA1, HOMER1, HOMER2, HOMER3, HOMEZ, HOOK1, HOOK2, HOOK3, HORMAD1, HOTAIRM1, HOXA1, HOXA10-HOXA9, HOXA11-AS, HOXA13, HOXA4,
HOXA5, HOXA6, HOXA9, HOXB-AS1, HOXB-AS4, HOXB2, HOXB3, HOXB4, HOXB5, HOXB6, HOXB7, HOXB8, HOXB9, HOXC-AS1, HOXC10, HOXC5, HOXC6, HOXC9, HOXD1, HOXD10, HOXD11, HP, HP1BP3, HPCA, HPCAL1,
HPCAL4, HPD, HPDL, HPF1, HPGD, HPN, HPR, HPRT1, HPS1, HPS3, HPS4, HPS5, HPS6, HPSE2, HPX, HR, HRAS, HRC, HRCT1, HRH1, HRH3, HROB, HS1BP3, HS1BP3-IT1, HS2ST1,
HS3ST1, HS3ST2, HS3ST3A1, HS3ST3B1, HS3ST5, HS6ST1, hsa-mir-423, HSBP1, HSCB, HSD11B1-AS1, HSD11B1L, HSD11B2, HSD17B1, HSD17B1-AS1, HSD17B10, HSD17B11, HSD17B12, HSD17B14, HSD17B2, HSD17B4, HSD17B6, HSD17B7, HSD17B7P2, HSD17B8, HSD3B7,
HSD52, HSDL1, HSDL2, HSF1, HSF2, HSF2BP, HSF4, HSH2D, HSP90AA1, HSP90AB1, HSP90B1, HSP90B2P, HSPA12A, HSPA13, HSPA14, HSPA1A, HSPA1B, HSPA1L, HSPA2, HSPA2-AS1, HSPA4, HSPA4L, HSPA5, HSPA5-DT, HSPA6,
HSPA8, HSPA9, HSPB1, HSPB2, HSPB6, HSPB7, HSPB9, HSPBAP1, HSPBAP1P1, HSPBP1, HSPD1, HSPD1P5, HSPE1, HSPE1-MOB4, HSPE1P26, HSPG2, HSPH1, HTATIP2, HTATSF1, HTD2, HTR1A, HTR1E, HTR3A, HTR5A, HTR6,
HTR7, HTR7P1, HTRA2, HTT, HTT-AS, HUNK, HUS1, HUWE1, HVCN1, HYAL1, HYAL2, HYAL3, HYCC1, HYCC2, HYDIN, HYI, HYKK, HYLS1, HYMAI, HYOU1, HYPK, IAH1, IARS1, IARS2, IARS2P1,
IBA57, IBA57-DT, IBTK, ICA1, ICA1L, ICAM1, ICAM2, ICAM3, ICAM4, ICAM4-AS1, ICAM5, ICE1, ICE2, ICMT, ICMT-DT, ID1, ID2, ID2-AS1, ID3, IDE, IDH1, IDH1-AS1, IDH2, IDH3A, IDH3B,
IDH3G, IDI1, IDS, IDUA, IER2, IER3, IER3IP1, IER5, IER5L, IFFO1, IFFO2, IFI27, IFI27L1, IFI27L2, IFI30, IFI35, IFI6, IFIH1, IFIT1, IFIT5, IFITM1, IFITM10, IFITM2, IFITM3, IFNAR1,
IFNAR2, IFNGR1, IFNL4P1, IFNLR1, IFNWP19, IFRD1, IFRD2, IFT122, IFT140, IFT172, IFT20, IFT22, IFT25, IFT38, IFT43, IFT46, IFT52, IFT54, IFT56, IFT57, IFT70A, IFT70B, IFT74, IFT74-AS1, IFT80,
IFT81, IFT88, IFTAP, IGBP1, IGDCC3, IGDCC4, IGF1, IGF1R, IGF2, IGF2-AS, IGF2BP1, IGF2BP2, IGF2BP3, IGF2R, IGFALS, IGFBP1, IGFBP3, IGFBP4, IGFBP6, IGFL4, IGFLR1, IGHMBP2, IGHV1-18, IGHV1-24, IGHV1-3,
IGHV3-21, IGHV7-34-1, IGHV7-81, IGHVII-22-1, IGKC, IGKV6-21, IGKV6D-21, IGKV6D-41, IGLC1, IGLC2, IGLC4, IGLC7, IGLJ4, IGLJ5, IGLJ7, IGLV1-36, IGLV1-40, IGLV1-41, IGLV1-44, IGLV1-47, IGLV1-51, IGLV11-55, IGLV2-18, IGLV2-23, IGLV2-28,
IGLV2-33, IGLV2-8, IGLV3-12, IGLV3-19, IGLV3-21, IGLV3-32, IGLV3-7, IGLV4-60, IGLV4-69, IGLV5-37, IGLV5-45, IGLV6-57, IGLV7-43, IGLV7-46, IGLV8-61, IGLV9-49, IGLVI-42, IGLVI-63, IGLVI-70, IGLVIV-53, IGLVIV-65, IGLVV-58, IGLVV-66, IGLVVII-41-1, IGSF10,
IGSF11-AS1, IGSF23, IGSF3, IGSF9, IHH, IHO1, IK, IKBIP, IKBKB, IKBKB-DT, IKBKE, IKBKG, IKZF1, IKZF2, IKZF3, IKZF4, IKZF5, IL10RA, IL10RB, IL11, IL11RA, IL12A, IL12A-AS1, IL12B, IL12RB1,
IL13RA1, IL15, IL15RA, IL17B, IL17D, IL17RB, IL17RC, IL17RD, IL17RE, IL17REL, IL18, IL18R1, IL19, IL1R1, IL1R1-AS1, IL1R2, IL1RAP, IL1RN, IL20, IL21-AS1, IL21R, IL23A, IL23R, IL27, IL27RA,
IL31RA, IL32, IL33R, IL34, IL40, IL4I1, IL4R, IL5, IL5RA, IL6, IL6-AS1, IL6R, IL6ST, IL6ST-DT, IL7, IL7R, IL9, IL9R, ILDR2, ILF2, ILF2P1, ILF3, ILF3-DT, ILK, ILKAP,
ILRUN, ILRUN-AS1, IMMP1L, IMMP2L, IMMT, IMP3, IMP4, IMPA1, IMPA2, IMPDH1, IMPDH2, IMPG1, INAFM1, INAVA, INCA1, INCENP, INF2, ING1, ING2, ING2-DT, ING3, ING4, ING5, INHA, INHBA,
INHBB, INHBE, INIP, INKA1, INKA2, INKA2-AS1, INO80, INO80B, INO80B-WBP1, INO80C, INO80D, INO80E, INPP1, INPP4A, INPP4B, INPP5A, INPP5B, INPP5D, INPP5E, INPP5F, INPP5J, INPP5K, INPPL1, INSC, INSIG1,
INSIG1-DT, INSIG2, INSL6, INSM2, INSR, INSRR, INSYN2B, INTS1, INTS10, INTS11, INTS12, INTS13, INTS14, INTS15, INTS2, INTS3, INTS4, INTS5, INTS6, INTS6-AS1, INTS6L, INTS6L-AS1, INTS7, INTS8, INTS9,
INTU, INVS, IP6K1, IP6K2, IPMK, IPO11, IPO13, IPO4, IPO5, IPO8, IPO9, IPO9-AS1, IPPK, IQANK1, IQCA1-AS1, IQCB1, IQCC, IQCE, IQCF6, IQCH, IQCH-AS1, IQCK, IQCM, IQCN, IQGAP1,
IQGAP2, IQGAP3, IQSEC1, IQSEC2, IQSEC3P3, IQUB, IRAG1-AS1, IRAK1, IRAK1BP1, IRAK2, IRAK4, IREB2, IRF1, IRF2, IRF2-DT, IRF2BP1, IRF2BP2, IRF2BPL, IRF3, IRF5, IRF6, IRF7, IRF8, IRF9, IRGQ,
IRS1, IRS4, IRX3, IRX4, IRX5, ISCA1, ISCA2, ISCU, ISG15, ISG20, ISG20L2, ISL2, ISLR2, ISM1, ISM2, ISOC1, ISOC2, IST1, ISX, ISY1, ISY1-RAB43, ISYNA1, ITCH, ITFG1, ITFG2,
ITFG2-AS1, ITGA1, ITGA10, ITGA2, ITGA2B, ITGA3, ITGA4, ITGA5, ITGA6, ITGA7, ITGA9, ITGA9-AS1, ITGAE, ITGAL, ITGAV, ITGAX, ITGB1, ITGB1-DT, ITGB1BP1, ITGB2, ITGB3, ITGB3BP, ITGB4, ITGB5, ITGB6,
ITGB7, ITGB8, ITIH1, ITIH2, ITIH3, ITIH4, ITIH5, ITK, ITLN2, ITM2A, ITM2B, ITM2C, ITPA, ITPK1, ITPKA, ITPKC, ITPR1, ITPR1-DT, ITPR2, ITPR3, ITPRID2, ITPRIP, ITPRIPL1, ITPRIPL2, ITSN1,
ITSN2, IVD, IVNS1ABP, IWS1, IYD, IZUMO1, IZUMO4, JADE1, JADE2, JADE3, JAG1, JAG2, JAGN1, JAK1, JAK2, JAK3, JAM3, JAML, JARID2, JARID2-AS1, JDP2, JKAMP, JMJD1C, JMJD1C-AS1, JMJD4,
JMJD6, JMJD7, JMJD7-PLA2G4B, JMJD8, JMY, JOSD1, JOSD2, JPH3, JPH4, JPT1, JPT2, JPX, JRK, JRKL, JSRP1, JTB, JTB-DT, JUN, JUNB, JUND, JUP, KAAG1, KALRN, KANK1, KANK2,
KANK3, KANK4, KANSL1, KANSL1-AS1, KANSL1L, KANSL2, KANSL3, KANTR, KARS1, KASH5, KAT14, KAT2A, KAT2B, KAT5, KAT6A, KAT6B, KAT7, KAT8, KATNA1, KATNAL1, KATNAL2, KATNB1, KATNBL1, KATNIP, KAZALD1,
KAZALD1-DT, KAZN, KBTBD11-OT1, KBTBD2, KBTBD3, KBTBD4, KBTBD6, KBTBD6-DT, KBTBD7, KBTBD8, KCMF1, KCNA1, KCNAB1, KCNAB2, KCNB1, KCNC1, KCNC3, KCNC4, KCNC4-DT, KCND1, KCNE3, KCNF1, KCNG1, KCNG3, KCNH1,
KCNH2, KCNH3, KCNH4, KCNH5, KCNH6, KCNIP1-AS1, KCNIP1-OT1, KCNIP2, KCNIP2-AS1, KCNIP3, KCNIP4, KCNJ10, KCNJ11, KCNJ14, KCNJ16, KCNJ2, KCNJ2-AS1, KCNJ4, KCNJ5, KCNJ6, KCNK1, KCNK12, KCNK13, KCNK5, KCNK7,
KCNMB4, KCNN1, KCNN3, KCNN4, KCNQ1OT1, KCNQ2, KCNS1, KCNS2, KCNS3, KCNT1, KCP, KCTD1, KCTD10, KCTD11, KCTD12, KCTD13, KCTD14, KCTD15, KCTD16, KCTD18, KCTD19, KCTD2, KCTD20, KCTD21, KCTD21-AS1,
KCTD3, KCTD4, KCTD5, KCTD6, KCTD7, KCTD8, KCTD9, KDELR1, KDELR2, KDELR3, KDF1, KDM1A, KDM1B, KDM2A, KDM2B, KDM3A, KDM3B, KDM4A, KDM4B, KDM4C, KDM4D, KDM5A, KDM5B, KDM5C, KDM5D,
KDM6A, KDM6B, KDM7A, KDM7A-DT, KDM8, KDSR, KDSR-DT, KEAP1, KEL, KGD4, KHDC1, KHDC1-AS1, KHDC4, KHDRBS1, KHDRBS3, KHK, KHNYN, KHSRP, KIAA0040, KIAA0232, KIAA0319, KIAA0319L, KIAA0513, KIAA0586, KIAA0753,
KIAA0825, KIAA0930, KIAA1143, KIAA1191, KIAA1217, KIAA1328, KIAA1549, KIAA1586, KIAA1614, KIAA1671, KIAA1671-AS1, KIAA1958, KIAA2012, KIAA2013, KICS2, KIDINS220, KIF11, KIF12, KIF13A, KIF13B, KIF14, KIF15, KIF16B, KIF17, KIF18A,
KIF18B, KIF1A, KIF1B, KIF1C, KIF20A, KIF20B, KIF21A, KIF21B, KIF22, KIF23, KIF23-AS1, KIF25, KIF26B, KIF27, KIF2A, KIF2C, KIF3A, KIF3B, KIF3C, KIF4A, KIF5A, KIF5B, KIF5C, KIF6, KIF9,
KIFAP3, KIFBP, KIFC1, KIFC2, KIFC3, KILH, KIN, KIRREL2, KIRREL3, KISS1R, KIT, KITLG, KIZ, KLB, KLC1, KLC2, KLC3, KLC4, KLF1, KLF10, KLF11, KLF13, KLF15, KLF16, KLF2,
KLF2-DT, KLF2P2, KLF3, KLF4, KLF5, KLF6, KLF7, KLHDC10, KLHDC2, KLHDC3, KLHDC4, KLHDC8A, KLHDC8B, KLHDC9, KLHL10, KLHL12, KLHL17, KLHL18, KLHL2, KLHL20, KLHL21, KLHL22, KLHL24, KLHL25, KLHL26,
KLHL27, KLHL28, KLHL31, KLHL32, KLHL35, KLHL36, KLHL4, KLHL41, KLHL42, KLHL5, KLHL7, KLHL8, KLHL9, KLK1, KLK2, KLK6, KLK8, KLKB1, KLKP1, KLLN, KLRG1, KLRG2, KLRK1, KMT2A, KMT2B,
KMT2C, KMT2D, KMT2E, KMT5A, KMT5B, KMT5C, KNL1, KNOP1, KNSTRN, KNTC1, KPNA2, KPNA3, KPNA4, KPNA5, KPNA6, KPNA7, KPNB1, KPNB1-DT, KPTN, KRABD2, KRABD3, KRABD4, KRABD5, KRAS, KRCC1,
KREMEN1, KREMEN2, KRI1, KRIT1, KRR1, KRT10, KRT10-AS1, KRT13, KRT14, KRT15, KRT18, KRT18P52, KRT18P55, KRT19, KRT2, KRT20, KRT222, KRT23, KRT24, KRT7, KRT7-AS, KRT77, KRT8, KRT81, KRT87P,
KRT8P12, KRTAP10-6, KRTAP10-7, KRTAP19-4, KRTAP3-1, KRTAP5-14P, KRTAP5-5, KRTAP5-7, KRTAP5-AS1, KRTAP9-4, KRTCAP2, KRTCAP3, KRTDAP, KSR1, KTN1, KTN1-AS1, KXD1, KYAT1, KYAT3, KYNU, L2HGDH, L3HYPDH, L3MBTL1, L3MBTL2, L3MBTL3,
L3MBTL4, LACC1, LACTB, LACTB2, LACTB2-AS1, LACTBL1, LAD1, LAGE3, LAIR1, LAMA2, LAMA3, LAMA4, LAMA5, LAMB1, LAMB2, LAMB3, LAMB4, LAMC1, LAMC3, LAMP1, LAMP3, LAMTOR1, LAMTOR2, LAMTOR3, LAMTOR4,
LAMTOR5, LAMTOR5-AS1, LANCL1, LANCL2, LAP3, LAPTM4A, LAPTM4B, LAPTM5, LARGE1, LARGE1-AS1, LARGE2, LARP1, LARP1B, LARP4, LARP4B, LARP6, LARP7, LARS1, LARS2, LAS1L, LASP1, LATS2, LAX1, LAYN, LBH,
LBHD1, LBR, LBX2, LBX2-AS1, LCA5, LCA5L, LCAT, LCDR, LCK, LCLAT1, LCMT1, LCMT1-AS1, LCMT2, LCN15, LCN2, LCN8, LCOR, LCORL, LCP1, LCP2, LCT-AS1, LCTL, LDAF1, LDAH, LDB1,
LDHA, LDHB, LDHBP3, LDHD, LDLR, LDLRAD1, LDLRAD2, LDLRAD3, LDLRAD4, LDLRAD4-AS3, LDLRAP1, LEAP2, LEF1, LEF1-AS1, LEFTY1, LEKR1, LEMD1, LEMD1-DT, LEMD2, LEMD3, LENEP, LENG1, LENG8-AS1, LENG9, LEO1,
LEPR, LEPROT, LEPROTL1, LERFS, LETM1, LETM2, LETMD1, LFNG, LGALS1, LGALS12, LGALS14, LGALS2, LGALS3, LGALS7B, LGALS8, LGALSL, LGI1, LGI4, LGMN, LGR4, LGR4-AS1, LGR5, LGR6, LHB, LHFPL2,
LHFPL4, LHFPL5, LHFPL6, LHPP, LHX1, LHX1-DT, LHX2, LHX3, LHX4, LHX6, LHX8, LHX9, LIAS, LIAT1, LIF-AS2, LIFR, LIFR-AS1, LIG1, LIG3, LIG4, LILRB3, LIMA1, LIMCH1, LIMD1, LIMD2,
LIME1, LIMK1, LIMK2, LIMS1, LIMS2, LIN28B, LIN28B-AS1, LIN37, LIN52, LIN54, LIN7A, LIN7B, LIN7C, LIN9, LINC-PINT, LINC00112, LINC00173, LINC00174, LINC00200, LINC00216, LINC00222, LINC00229, LINC00237, LINC00240, LINC00242,
LINC00261, LINC00294, LINC00303, LINC00304, LINC00355, LINC00383, LINC00466, LINC00467, LINC00469, LINC00471, LINC00479, LINC00485, LINC00486, LINC00494, LINC00501, LINC00517, LINC00523, LINC00540, LINC00543, LINC00570, LINC00574, LINC00606, LINC00607, LINC00609, LINC00612,
LINC00620, LINC00635, LINC00652, LINC00654, LINC00656, LINC00662, LINC00667, LINC00680, LINC00682, LINC00685, LINC00689, LINC00706, LINC00847, LINC00850, LINC00853, LINC00857, LINC00863, LINC00869, LINC00870, LINC00881, LINC00885, LINC00886, LINC00896, LINC00898, LINC00910,
LINC00921, LINC00933, LINC00937, LINC00939, LINC00941, LINC00943, LINC00954, LINC00957, LINC00958, LINC00964, LINC00996, LINC01003, LINC01010, LINC01011, LINC01012, LINC01013, LINC01018, LINC01029, LINC01089, LINC01091, LINC01098, LINC01115, LINC01116, LINC01121, LINC01124,
LINC01126, LINC01128, LINC01132, LINC01134, LINC01140, LINC01143, LINC01144, LINC01145, LINC01152, LINC01159, LINC01162, LINC01176, LINC01191, LINC01194, LINC01205, LINC01215, LINC01234, LINC01252, LINC01255, LINC01258, LINC01260, LINC01267, LINC01270, LINC01271, LINC01273,
LINC01275, LINC01276, LINC01278, LINC01285, LINC01287, LINC01293, LINC01305, LINC01310, LINC01322, LINC01336, LINC01339, LINC01347, LINC01348, LINC01353, LINC01359, LINC01364, LINC01366, LINC01381, LINC01391, LINC01399, LINC01409, LINC01410, LINC01426, LINC01431, LINC01433,
LINC01446, LINC01448, LINC01451, LINC01460, LINC01465, LINC01483, LINC01484, LINC01503, LINC01504, LINC01511, LINC01523, LINC01547, LINC01549, LINC01550, LINC01551, LINC01555, LINC01558, LINC01562, LINC01567, LINC01569, LINC01572, LINC01585, LINC01586, LINC01600, LINC01606,
LINC01607, LINC01609, LINC01619, LINC01623, LINC01629, LINC01635, LINC01637, LINC01671, LINC01703, LINC01711, LINC01730, LINC01739, LINC01767, LINC01770, LINC01778, LINC01779, LINC01780, LINC01806, LINC01819, LINC01820, LINC01829, LINC01831, LINC01833, LINC01843, LINC01844,
LINC01849, LINC01852, LINC01864, LINC01890, LINC01898, LINC01902, LINC01909, LINC01923, LINC01924, LINC01960, LINC01962, LINC01963, LINC01964, LINC01968, LINC01970, LINC01972, LINC01978, LINC01979, LINC01987, LINC01988, LINC01990, LINC01992, LINC01999, LINC02002, LINC02008,
LINC02011, LINC02015, LINC02018, LINC02026, LINC02028, LINC02029, LINC02068, LINC02093, LINC02098, LINC02118, LINC02125, LINC02128, LINC02139, LINC02166, LINC02168, LINC02175, LINC02193, LINC02202, LINC02210, LINC02210-CRHR1, LINC02217, LINC02226, LINC02236, LINC02259, LINC02268,
LINC02280, LINC02281, LINC02288, LINC02321, LINC02323, LINC02324, LINC02352, LINC02356, LINC02363, LINC02366, LINC02371, LINC02372, LINC02404, LINC02408, LINC02410, LINC02418, LINC02453, LINC02454, LINC02458, LINC02476, LINC02482, LINC02519, LINC02521, LINC02525, LINC02529,
LINC02535, LINC02537, LINC02541, LINC02547, LINC02552, LINC02569, LINC02571, LINC02572, LINC02576, LINC02577, LINC02579, LINC02583, LINC02590, LINC02593, LINC02596, LINC02603, LINC02608, LINC02609, LINC02611, LINC02613, LINC02614, LINC02615, LINC02633, LINC02639, LINC02684,
LINC02709, LINC02716, LINC02722, LINC02724, LINC02731, LINC02733, LINC02734, LINC02739, LINC02747, LINC02749, LINC02762, LINC02764, LINC02766, LINC02772, LINC02777, LINC02800, LINC02828, LINC02843, LINC02846, LINC02863, LINC02864, LINC02868, LINC02870, LINC02880, LINC02882,
LINC02889, LINC02891, LINC02897, LINC02901, LINC02909, LINC02932, LINC02944, LINC02950, LINC02953, LINC02955, LINC02958, LINC02965, LINC02971, LINC02980, LINC02981, LINC02983, LINC02985, LINC02987, LINC02991, LINC03008, LINC03009, LINC03011, LINC03013, LINC03014, LINC03015,
LINC03016, LINC03021, LINC03022, LINC03033, LINC03034, LINC03040, LINC03048, LINC03050, LINC03051, LINC03057, LINC03064, LINC03065, LINC03100, LINC03102, LINC03126, LINC03143, LINC03146, LINC03235, LINGO1, LINGO1-AS2, LINS1, LIPA, LIPC, LIPE, LIPG,
LIPH, LIPT1, LIPT2, LIPT2-AS1, LITAF, LITAFD, LITATS1, LIX1, LIX1L, LIX1L-AS1, LL0XNC01-250H12.3, LL22NC01-81G9.3, LLGL1, LLGL2, LLPH, LLPH-DT, LMAN1, LMAN1L, LMAN2, LMAN2L, LMBR1, LMBR1L, LMBRD1, LMBRD2, LMCD1,
LMF1, LMF2, LMLN, LMNA, LMNB1, LMNB1-DT, LMNB2, LMNTD1, LMNTD2, LMNTD2-AS1, LMO1, LMO2, LMO4, LMO7, LMO7-AS1, LMOD1, LMTK1, LMTK2, LMTK3, LMX1B, LMX1B-DT, LNC-LBCS, LNC-RHL1, LNCATV, LNCMB1,
LNCOC1, LNCPRESS1, LNCTAM34A, LNP1, LNPEP, LNPK, LNX1, LNX2, LOC100128079, LOC100128093, LOC100128334, LOC100128362, LOC100128770, LOC100129344, LOC100129923, LOC100130357, LOC100130612, LOC100131041, LOC100131496, LOC100131785, LOC100132857, LOC100286997, LOC100287792, LOC100287808, LOC100288510,
LOC100288637, LOC100289230, LOC100418888, LOC100419318, LOC100419356, LOC100419562, LOC100419700, LOC100419812, LOC100419928, LOC100420066, LOC100420569, LOC100420839, LOC100420981, LOC100421259, LOC100421646, LOC100421658, LOC100421751, LOC100421868, LOC100422399, LOC100422418, LOC100422497, LOC100422526, LOC100422528, LOC100505774, LOC100505942,
LOC100505985, LOC100506235, LOC100506405, LOC100506474, LOC100506937, LOC100507053, LOC100507250, LOC100507562, LOC100652758, LOC100996437, LOC100996660, LOC101060067, LOC101926907, LOC101926948, LOC101926964, LOC101927089, LOC101927259, LOC101927344, LOC101927377, LOC101927413, LOC101927468, LOC101927495, LOC101927557, LOC101927572, LOC101927608,
LOC101927609, LOC101927687, LOC101927702, LOC101927708, LOC101927793, LOC101927822, LOC101927993, LOC101928053, LOC101928087, LOC101928093, LOC101928107, LOC101928295, LOC101928499, LOC101928525, LOC101928565, LOC101928733, LOC101928796, LOC101928844, LOC101928881, LOC101928893, LOC101928994, LOC101929270, LOC101929372, LOC101929408, LOC101929413,
LOC101929488, LOC101929536, LOC101929566, LOC101929609, LOC101929657, LOC101929698, LOC102723305, LOC102723324, LOC102723413, LOC102723544, LOC102723701, LOC102723834, LOC102723971, LOC102724087, LOC102724159, LOC102724220, LOC102724849, LOC102724877, LOC105274304, LOC105369147, LOC105369167, LOC105369187, LOC105369306, LOC105369728, LOC105369885,
LOC105370047, LOC105370061, LOC105370103, LOC105370409, LOC105370460, LOC105370532, LOC105370777, LOC105370792, LOC105370802, LOC105370921, LOC105370947, LOC105371062, LOC105371083, LOC105371129, LOC105371240, LOC105371574, LOC105371597, LOC105371773, LOC105371789, LOC105371824, LOC105372061, LOC105372244, LOC105372253, LOC105372295, LOC105372348,
LOC105372430, LOC105372435, LOC105372480, LOC105372524, LOC105372705, LOC105372710, LOC105372725, LOC105372738, LOC105372832, LOC105372988, LOC105373411, LOC105373418, LOC105373525, LOC105373888, LOC105373974, LOC105374308, LOC105374655, LOC105374769, LOC105374796, LOC105375070, LOC105375610, LOC105375743, LOC105375875, LOC105376060, LOC105376892,
LOC105376944, LOC105377043, LOC105377134, LOC105377198, LOC105377329, LOC105377543, LOC105379109, LOC105379327, LOC107984010, LOC107984643, LOC107984761, LOC107984851, LOC107984948, LOC107985532, LOC107985688, LOC107985792, LOC107986277, LOC107986837, LOC112267969, LOC115308161, LOC122455340, LOC122526780, LOC124900175, LOC124900192, LOC124900193,
LOC124900217, LOC124900224, LOC124900247, LOC124900256, LOC124900275, LOC124900284, LOC124900291, LOC124900306, LOC124900311, LOC124900314, LOC124900316, LOC124900322, LOC124900329, LOC124900339, LOC124900370, LOC124900372, LOC124900375, LOC124900380, LOC124900399, LOC124900414, LOC124900421, LOC124900430, LOC124900441, LOC124900452, LOC124900476,
LOC124900517, LOC124900540, LOC124900557, LOC124900560, LOC124900562, LOC124900637, LOC124900886, LOC124901355, LOC124901405, LOC124901582, LOC124901990, LOC124902101, LOC124902108, LOC124902280, LOC124902439, LOC124902453, LOC124902596, LOC124902629, LOC124902723, LOC124902752, LOC124902769, LOC124902847, LOC124902860, LOC124903031, LOC124903629,
LOC124903667, LOC124903670, LOC124903852, LOC124903931, LOC124904039, LOC124904048, LOC124904072, LOC124904154, LOC124904242, LOC124904411, LOC124904441, LOC124904522, LOC124904542, LOC124904613, LOC124904642, LOC124904669, LOC124904695, LOC124904767, LOC124904769, LOC124904795, LOC124904890, LOC124904917, LOC124904965, LOC124904986, LOC124905013,
LOC124905119, LOC124905134, LOC124905170, LOC124905173, LOC124905349, LOC124906144, LOC124906194, LOC124906209, LOC124906712, LOC124906892, LOC124907725, LOC124907890, LOC124908064, LOC124909425, LOC127814295, LOC284788, LOC286083, LOC388282, LOC390332, LOC392787, LOC400026, LOC400622, LOC400627, LOC401703, LOC441239,
LOC442497, LOC613206, LOC645967, LOC646548, LOC646828, LOC646870, LOC729732, LOC730098, LOC730668, LOC780529, LOH12CR2, LONP1, LONP2, LONRF1, LONRF3, LOX, LOXHD1, LOXL1, LOXL1-AS1, LOXL2, LOXL3, LOXL4, LPAR1, LPAR5, LPAR6,
LPCAT1, LPCAT2, LPCAT3, LPCAT4, LPGAT1, LPGAT1-AS1, LPIN1, LPIN2, LPIN3, LPL, LPP, LRAT, LRATD1, LRATD2, LRBA, LRBA-AS1, LRCH1, LRCH4, LRFN2, LRFN4, LRFN5, LRG1, LRGUK, LRIF1, LRIG1,
LRIG2, LRIG2-DT, LRMDA, LRP1, LRP1-AS, LRP10, LRP11, LRP12, LRP1B, LRP2, LRP2BP, LRP3, LRP4, LRP4-AS1, LRP5, LRP5L, LRP6, LRP8, LRPAP1, LRPPRC, LRR1, LRRC1, LRRC14, LRRC15, LRRC2,
LRRC20, LRRC23, LRRC27, LRRC28, LRRC3, LRRC3-DT, LRRC34, LRRC36, LRRC37A, LRRC37A15P, LRRC37A17P, LRRC37A3, LRRC37A5P, LRRC37A6P, LRRC37B, LRRC40, LRRC41, LRRC42, LRRC43, LRRC45, LRRC46, LRRC47, LRRC49, LRRC4B, LRRC4C,
LRRC51, LRRC56, LRRC57, LRRC59, LRRC61, LRRC63, LRRC71, LRRC74B, LRRC75B, LRRC78P, LRRC8A, LRRC8B, LRRC8C, LRRC8C-DT, LRRC8D, LRRC8E, LRRC9, LRRCC1, LRRD1, LRRFIP1, LRRFIP2, LRRIQ1, LRRIQ3, LRRK1, LRRK2,
LRRN1, LRRN4, LRRTM3, LRSAM1, LRWD1, LSAMP, LSG1, LSM1, LSM10, LSM11, LSM12, LSM14A, LSM14B, LSM2, LSM4, LSM5, LSM6, LSM7, LSMEM1, LSP1, LSP1P4, LSR, LSS, LST1, LTA4H,
LTAP1, LTB4R2, LTBP1, LTBP2, LTBP3, LTBP4, LTBR, LTN1, LTO1, LTV1, LUARIS, LUC7L, LUC7L2, LUC7L3, LUCAT1, LURAP1, LURAP1L, LURAP1L-AS1, LUZP1, LUZP2, LY6G5B, LY6G5C, LY6G6D, LY6S-AS1, LYAR,
LYG1, LYL1, LYN, LYNX1, LYPD3, LYPD4, LYPD5, LYPD6, LYPD6B, LYPLA1, LYPLA2, LYPLAL1, LYPLAL1-DT, LYRM1, LYRM2, LYRM4, LYRM7, LYRM9, LYSET, LYSMD1, LYSMD2, LYSMD3, LYSMD4, LYST, LYVE1,
LYZ, LZIC, LZTFL1, LZTR1, LZTS2, LZTS3, M6PR, MAB21L3, MAB21L4, MACC1, MACC1-OT1, MACF1, MACIR, MACO1, MACROD1, MACROH2A1, MACROH2A2, MAD1L1, MAD2L1, MAD2L1BP, MAD2L2, MADCAM1, MADD, MAEA, MAF
